Organism: Homo sapiens
Source: GTRD 20.06 (part 6 of 6)
Method: at least one ChIP-seq meta-cluster of the factor in the promoter, -1000 to +100 bp from the transcription start site

Bound genes, continued:
SLC25A4, SLC25A40, SLC25A41, SLC25A42, SLC25A44, SLC25A45, SLC25A48, SLC25A5, SLC25A5-AS1, SLC25A53, SLC25A6, SLC26A11, SLC26A5, SLC26A9, SLC27A1, SLC27A2, SLC27A3, SLC27A5, SLC27A6, SLC28A2-AS1, SLC29A1, SLC29A2, SLC29A3, SLC29A4, SLC2A1,
SLC2A1-DT, SLC2A10, SLC2A14, SLC2A3, SLC2A4, SLC2A4RG, SLC2A8, SLC30A1, SLC30A10, SLC30A3, SLC30A4, SLC30A5, SLC30A6, SLC30A6-DT, SLC30A7, SLC31A1, SLC32A1, SLC33A1, SLC33A2, SLC34A3, SLC35A1, SLC35A3, SLC35B1, SLC35B2, SLC35B3,
SLC35B4, SLC35C1, SLC35D2, SLC35D3, SLC35D4, SLC35E1, SLC35E2B, SLC35E3, SLC35E4, SLC35F1, SLC35F2, SLC35F3, SLC35F4, SLC35F5, SLC35F6, SLC35G1, SLC35G2, SLC35G6, SLC35H1, SLC36A1, SLC36A3, SLC36A4, SLC37A1, SLC37A2, SLC37A3,
SLC37A4, SLC38A1, SLC38A10, SLC38A11, SLC38A12, SLC38A2, SLC38A4, SLC38A4-AS1, SLC38A6, SLC38A9, SLC39A1, SLC39A10, SLC39A11, SLC39A13, SLC39A14, SLC39A2, SLC39A3, SLC39A4, SLC39A6, SLC39A7, SLC39A8, SLC39A9, SLC3A2, SLC40A1, SLC41A1,
SLC41A2, SLC41A3, SLC41A3-AS1, SLC43A1, SLC43A2, SLC44A1, SLC44A2, SLC44A3, SLC44A3-AS1, SLC44A4, SLC45A3, SLC45A4, SLC46A1, SLC46A3, SLC47A1, SLC48A1, SLC49A4, SLC4A1, SLC4A1AP, SLC4A2, SLC4A3, SLC4A4, SLC4A7, SLC4A8, SLC4A8-AS1,
SLC50A1, SLC51B, SLC52A2, SLC5A1, SLC5A10, SLC5A2, SLC5A3, SLC5A4-AS1, SLC5A5, SLC5A6, SLC60A1, SLC61A1, SLC66A1, SLC66A2, SLC66A3, SLC67A1, SLC67A1-AS, SLC67A2, SLC68A1, SLC6A1, SLC6A11, SLC6A12, SLC6A12-AS1, SLC6A13, SLC6A15,
SLC6A16, SLC6A17, SLC6A19, SLC6A6, SLC6A8, SLC6A9, SLC71A1, SLC75A1, SLC7A1, SLC7A10, SLC7A2, SLC7A5, SLC7A5-AS1, SLC7A6, SLC7A6OS, SLC7A7, SLC7A8, SLC8A2, SLC8B1, SLC9A1, SLC9A2, SLC9A3, SLC9A3-OT1, SLC9A5, SLC9A6,
SLC9A7, SLC9A7P1, SLC9A8, SLC9B1, SLC9D1, SLCO2A1, SLCO2B1, SLCO3A1, SLCO4A1, SLCO4C1, SLCO5A1, SLCO5A1-AS1, SLF1, SLF2, SLFN11, SLFN13, SLFN5, SLFNL1-AS1, SLIRP-OT1, SLIT1, SLIT2, SLIT3, SLITRK3, SLITRK5, SLK,
SLMAP, SLN, SLTM, SLU7, SLX4, SLX9, SMAD1, SMAD2, SMAD3, SMAD4, SMAD5, SMAD6, SMAD7, SMAD9, SMAGP, SMAP1, SMAP2, SMARCA1, SMARCA2, SMARCA4, SMARCA5, SMARCAD1, SMARCAD1-DT, SMARCAL1, SMARCC1,
SMARCC2, SMARCD1, SMARCD2, SMARCD3, SMARCE1, SMC1A, SMC2, SMC3, SMC4, SMC5, SMC6, SMCHD1, SMCO4, SMCR8, SMDT1, SMG1, SMG1P1, SMG1P3, SMG1P5, SMG5, SMG6, SMG7, SMG7-AS1, SMG8, SMG9,
SMIM1, SMIM10L2A, SMIM10L2B, SMIM12, SMIM13, SMIM14, SMIM14-DT, SMIM15, SMIM19, SMIM22, SMIM24, SMIM26, SMIM29, SMIM29-AS1, SMIM30, SMIM43, SMIM45, SMIM7, SMKR1, SMNDC1, SMOC2, SMOX, SMPD1, SMPD2, SMPD3,
SMPD4, SMPD4BP, SMPD4P1, SMS, SMTN, SMTNL2, SMU1, SMUG1, SMURF1, SMURF2, SMYD2, SMYD3, SMYD4, SMYD5, SNAI1, SNAI3, SNAI3-AS1, SNAP23, SNAP25, SNAP25-AS1, SNAP29, SNAP47, SNAP91, SNAPC1, SNAPC2,
SNAPC3, SNAPC4, SNAPC5, SNAPIN, SNCA, SNCA-AS1, SNCAIP, SNCB, SNCG, SND1, SND1-IT1, SNED1, SNF8, SNHG1, SNHG10, SNHG11, SNHG12, SNHG15, SNHG16, SNHG17, SNHG19, SNHG20, SNHG21, SNHG25, SNHG28,
SNHG29, SNHG31, SNHG32, SNHG33, SNHG4, SNHG7, SNHG8, SNORA10, SNORA11F, SNORA14B, SNORA16A, SNORA21, SNORA24, SNORA24B, SNORA26, SNORA48, SNORA50C, SNORA51, SNORA57, SNORA64, SNORA70, SNORA78, SNORA7A, SNORA80D, SNORD101,
SNORD104, SNORD105, SNORD118, SNORD124, SNORD12C, SNORD13, SNORD16, SNORD18A, SNORD1B, SNORD1C, SNORD2, SNORD25, SNORD26, SNORD3J, SNORD42A, SNORD42B, SNORD43, SNORD46, SNORD48, SNORD4B, SNORD55, SNORD59A, SNORD60, SNORD63B, SNORD84,
SNPH, SNRNP200, SNRNP25, SNRNP40, SNRNP48, SNRNP70, SNRPA, SNRPA1, SNRPA1-DT, SNRPB, SNRPC, SNRPD2, SNRPD3, SNRPE, SNTA1, SNTB1, SNTB2, SNTG2, SNTG2-AS1, SNU13, SNUPN, SNW1, SNX1, SNX10, SNX10-AS1,
SNX11, SNX12, SNX13, SNX14, SNX15, SNX16, SNX17, SNX18, SNX2, SNX21, SNX22, SNX24, SNX25, SNX25P1, SNX27, SNX29, SNX30, SNX30-DT, SNX33, SNX4, SNX5, SNX6, SNX7, SNX8, SNX9,
SOAT1, SOBP, SOCS1, SOCS2, SOCS2-AS1, SOCS3, SOCS3-DT, SOCS4, SOCS5, SOCS6, SOCS7, SOD1, SOD2, SOHLH1, SORBS1, SORBS3, SORCS1, SORCS2, SORCS3, SORD, SORD2P, SOS1, SOS2, SOST, SOWAHA,
SOWAHB, SOWAHC, SOWAHD, SOX10, SOX12, SOX13, SOX18, SOX2, SOX2-OT, SOX21, SOX21-AS1, SOX3, SOX30, SOX5, SOX6, SOX7, SOX8, SOX9-AS1, SP1, SP110, SP2, SP3, SP4, SP5, SP6,
SP8, SP9, SPA17, SPACA5, SPACA6, SPACA9, SPAG1, SPAG16, SPAG17, SPAG4, SPAG5, SPAG7, SPAG9, SPART, SPART-AS1, SPAST, SPATA1, SPATA12, SPATA13, SPATA18, SPATA2, SPATA20, SPATA21, SPATA24, SPATA2L,
SPATA31E1, SPATA31J1, SPATA32, SPATA33, SPATA4, SPATA6, SPATA6L, SPATS2, SPATS2L, SPC24, SPC25, SPCS1, SPCS2, SPCS3, SPCS3-AS1, SPDL1, SPECC1, SPECC1-DT, SPECC1L, SPECC1L-ADORA2A, SPEF1, SPEF2, SPEG, SPEM2, SPEN,
SPG21, SPHK1, SPHK2, SPIDR, SPIN1, SPIN2B, SPIN3, SPIN4, SPINDOC, SPINT1, SPINT2, SPIRE1, SPIRE2, SPMAP2, SPMIP5, SPMIP8, SPN, SPNS1, SPNS2, SPOCD1, SPOCK1, SPOCK2, SPOP, SPOPL, SPOUT1,
SPP1, SPPL2A, SPPL2C, SPPL3, SPR, SPRED1, SPRED2, SPRED3, SPRING1, SPRTN, SPRY1, SPRY2, SPRY3, SPRY4, SPRYD3, SPRYD4, SPRYD7, SPSB1, SPSB3, SPSB4, SPTAN1, SPTB, SPTBN1, SPTBN2, SPTBN4,
SPTBN5, SPTLC1, SPTLC3, SPTSSA, SPTSSB, SPTY2D1, SQLE, SQLE-DT, SQOR, SQSTM1, SRBD1, SRC, SRCAP, SRCAP-AS1, SRCIN1, SRD5A1, SRD5A2, SRD5A3, SREBF1, SREBF2, SREK1, SREK1IP1, SRF, SRFBP1, SRGAP1,
SRGAP2, SRGAP2C, SRGAP3, SRI, SRM, SRP14, SRP14-DT, SRP54, SRP68, SRP9, SRPK1, SRPK2, SRPK3, SRPX, SRR, SRRD, SRRM1, SRRM2, SRRM2-AS1, SRRM3, SRRM5, SRRT, SRSF1, SRSF10, SRSF11,
SRSF12, SRSF2, SRSF3, SRSF4, SRSF5, SRSF6, SRSF7, SRSF9, SRXN1, SS18, SS18L1, SS18L2, SSB, SSBP1, SSBP2, SSBP3, SSBP4, SSC4D, SSC5D, SSH1, SSH2, SSH3, SSNA1, SSPN, SSPN-AS1,
SSPOP, SSR1, SSR3, SSR4P1, SSRP1, SSTR2, SSTR3, SSTR5-AS1, SSU72, SSU72-AS1, SSUH2, SSX2IP, ST13, ST13P4, ST20, ST20-MTHFS, ST3GAL1, ST3GAL2, ST3GAL3, ST3GAL4, ST3GAL5, ST3GAL6, ST6GAL1, ST6GAL2, ST6GALNAC2,
ST6GALNAC3, ST6GALNAC5, ST6GALNAC6, ST6GALNAC6-1, ST7-OT4, ST7L, ST8SIA2, ST8SIA4, ST8SIA5, ST8SIA5-DT, ST8SIA6, STAC, STAC2, STAG1, STAG1-DT, STAG2, STAG3, STAG3L3, STAG3L4, STAG3L5P, STAM, STAM-DT, STAM2, STAMBP, STAMBPL1,
STAP2, STARD10, STARD13, STARD13-AS, STARD3, STARD4, STARD6, STARD7, STARD8, STARD9, STAT1, STAT2, STAT3, STAT4, STAT5A, STAT5B, STAT6, STAU1, STAU2, STC2, STEAP1, STEAP2, STEAP2-AS1, STEEP1, STIL,
STIM1, STIM1-AS1, STIM2, STIM2-AS1, STIMATE, STIMATE-MUSTN1, STIP1, STK10, STK11, STK11IP, STK16, STK17A, STK24, STK25, STK26, STK3, STK32A, STK32B, STK32C, STK35, STK36, STK38L, STK4, STK4-DT, STK40,
STKLD1, STMN1, STMN3, STMND1, STMP1, STN1, STOM, STOML1, STOML2, STON1, STON1-GTF2A1L, STON2, STOX1, STOX2, STPG1, STPG2, STPG3-AS1, STRA6, STRADA, STRADB, STRAP, STRBP, STRIP1, STRIP2, STRN,
STRN3, STRN4, STT3A, STT3A-AS1, STT3B, STUB1, STUB1-DT, STUM, STX10, STX11, STX12, STX16, STX16-NPEPL1, STX17, STX18, STX18-AS1, STX1A, STX1B, STX2, STX3, STX4, STX5, STX5-DT, STX6, STX7,
STX8, STXBP1, STXBP2, STXBP3, STXBP4, STXBP5, STXBP5-AS1, STXBP5L, STXBP6, STYK1, STYX, STYXL1, SUB1, SUCLA2, SUCLA2-AS1, SUCLG2, SUCLG2-DT, SUCO, SUDS3, SUFU, SUGCT, SUGP2, SUGT1, SUGT1-DT, SUGT1P1,
SUGT1P3, SUGT1P4-STRA6LP, SUGT1P4-STRA6LP-CCDC180, SULF1, SULF2, SULT1A1, SULT1A2, SULT1C2, SULT1C2P2, SULT2B1, SULT4A1, SUMF2, SUMO2, SUMO2P12, SUMO3, SUN1, SUN2, SUPT16H, SUPT20H, SUPT3H, SUPT4H1, SUPT5H, SUPT6H, SUPT7L, SUPV3L1,
SURF1, SURF2, SURF4, SURF6, SUSD3, SUSD4, SUSD5, SUSD6, SUV39H1, SUV39H2, SUZ12, SV2A, SV2B, SV2C, SVBP, SVIL, SVIL-AS1, SVIP, SVOP, SVOPL, SWAP70, SWI5, SWT1, SYAP1, SYBU,
SYCE1L, SYCE2, SYCE3, SYCN, SYCP1, SYCP2L, SYDE1, SYDE2, SYF2, SYK, SYMPK, SYN1, SYN2, SYN3, SYNC, SYNCRIP, SYNDIG1, SYNDIG1L, SYNE1, SYNE4, SYNGAP1, SYNGR1, SYNGR2, SYNGR3, SYNGR4,
SYNJ1, SYNJ2, SYNJ2BP, SYNJ2BP-COX16, SYNM, SYNPO, SYNPO2, SYNPR, SYNRG, SYP, SYPL1, SYPL2, SYS1, SYS1-DBNDD2, SYT1, SYT11, SYT12, SYT14, SYT16, SYT17, SYT2, SYT3, SYT4, SYT5, SYT6,
SYT7, SYT8, SYT9, SYTL1, SYTL2, SYTL4, SYVN1, SZRD1, SZT2, TAAR8, TAB1, TAB2, TAB3, TAC1, TACC1, TACC2, TACC3, TACO1, TACR1, TACR2, TADA1, TADA2A, TADA2B, TADA3, TAF10,
TAF11, TAF13, TAF15, TAF1B, TAF1C, TAF1D, TAF2, TAF3, TAF4, TAF4B, TAF5, TAF5L, TAF6, TAF6L, TAF7, TAF9, TAF9B, TAFA2, TAFA4, TAFA5, TAFAZZIN, TAGAP-AS1, TAGLN, TAGLN2, TAMALIN,
TAMM41, TANC1, TANGO2, TANGO6, TAOK1, TAOK2, TAP1, TAPBP, TAPBPL, TAPT1, TAPT1-AS1, TARBP1, TARBP2, TARDBP, TARS1, TARS2, TARS3, TAS1R1, TAS1R3, TASOR, TASOR2, TASP1, TATDN2, TATDN3, TAX1BP1,
TAX1BP1-AS1, TAX1BP3, TBC1D1, TBC1D10A, TBC1D10B, TBC1D10C, TBC1D13, TBC1D14, TBC1D16, TBC1D17, TBC1D2, TBC1D20, TBC1D22A, TBC1D22B, TBC1D24, TBC1D25, TBC1D26, TBC1D2B, TBC1D30, TBC1D31, TBC1D32, TBC1D4, TBC1D5, TBC1D8, TBC1D8B,
TBC1D9, TBC1D9B, TBCA, TBCB, TBCC, TBCCD1, TBCD, TBCK, TBK1, TBKBP1, TBL1X, TBL1XR1, TBL2, TBL3, TBPL1, TBR1, TBX15, TBX18, TBX2, TBX20, TBX21, TBX3, TBX6, TBXA2R, TBXAS1,
TC2N, TCAF1, TCAIM, TCAM1P, TCEA1, TCEA2, TCEA3, TCEAL3, TCEAL4, TCEAL7, TCEAL9, TCEANC, TCEANC2, TCERG1, TCF12, TCF19, TCF20, TCF21, TCF23, TCF25, TCF3, TCF4, TCF7, TCF7L1, TCF7L2,
TCFL5, TCHP, TCIRG1, TCN2, TCOF1, TCP1, TCP10L, TCP10L3, TCP11L1, TCP11L2, TCTA, TCTN1, TCTN2, TCTN3, TDG, TDH, TDH-AS1, TDP1, TDP2, TDRD10, TDRD3, TDRD7, TDRG1, TDRKH, TDRKH-AS1,
TDRP, TEAD1, TEAD2, TEAD3, TEAD4, TEC, TECPR1, TECPR2, TECR, TECTB, TEDC1, TEDC2, TEDC2-AS1, TEF, TEFM, TEKT1, TEKT2, TEKT3, TEKT5, TELO2, Telomerase-vert, TEN1, TEN1-CDK3, TENM2, TENM3,
TENM4, TENT2, TENT4A, TENT4B, TENT5A, TENT5C, TENT5C-DT, TEP1, TEPSIN, TERB1, TERC, TERF2, TERT, TES, TESC, TESK1, TESK2, TESMIN, TET1, TET2, TET3, TEX10, TEX14, TEX14BP, TEX22,
TEX261, TEX264, TEX29, TEX30, TEX38, TEX48, TEX54, TEX9, TFAM, TFAP2A, TFAP2C, TFAP2E-AS1, TFAP4, TFCP2, TFDP1, TFDP2, TFE3, TFEB, TFG, TFIP11, TFIP11-DT, TFPI2, TFPT, TFR2, TFRC,
TGDS, TGFA, TGFB1, TGFB1I1, TGFB2, TGFB3, TGFBI, TGFBR2, TGFBR3, TGFBR3L, TGFBRAP1, TGIF1, TGIF2, TGIF2-RAB5IF, TGILR, TGM1, TGM2, TGM5, TGOLN2, TGS1, TH, TH2LCRR, THADA, THAP1, THAP10,
THAP12, THAP2, THAP4, THAP5, THAP6, THAP7, THAP7-AS1, THAP8, THAP9, THAP9-AS1, THBD, THBS1, THBS3, THBS3-AS1, THBS4, THBS4-AS1, THEM4, THEM6, THNSL1, THOC1, THOC2, THOC3, THOC5, THOC6, THOC7,
THOP1, THPO, THRA, THRAP3, THRB, THSD1, THSD4, THSD4-AS1, THSD7A, THSD7B, THTPA, THUMPD2, THUMPD3, THUMPD3-AS1, THY1, THYN1, TIAF1, TIAL1, TIAM1, TIAM1-AS1, TIAM2, TICAM1, TICAM2, TIE1, TIGAR,
TIGD1, TIGD2, TIGD3, TIGD4, TIGD6, TIGD7, TIMCC, TIMELESS, TIMM10, TIMM17A, TIMM17B, TIMM21, TIMM22, TIMM23, TIMM29, TIMM44, TIMM50, TIMM8A, TIMM8B, TIMM9, TIMMDC1, TIMP1, TIMP2, TIMP3, TINAGL1,
TINCR, TINF2, TIPARP, TIPE1, TIPE2, TIPE3, TIPIN, TIRAP, TJAP1, TJP1, TJP2, TJP3, TK1, TK2, TKFC, TLCD1, TLCD2, TLCD3A, TLCD3B, TLCD4, TLCD4-RWDD3, TLCD5, TLE1, TLE1-DT, TLE2,
TLE3, TLE4, TLE5, TLE6, TLK1, TLL1, TLL2, TLN1, TLN2, TLNRD1, TLR3, TLR5, TLX1, TLX1NB, TLX3, TM2D1, TM2D2, TM2D3, TM4SF19, TM4SF19-AS1, TM6SF1, TM7SF2, TM7SF3, TM9SF1, TM9SF2,
TM9SF3, TM9SF4, TMA7, TMBIM1, TMBIM4, TMBIM6, TMC2, TMC4, TMC6, TMC8, TMCC1, TMCC1-DT, TMCC2, TMCC3, TMCO1, TMCO4, TMCO5A, TMCO6, TMED1, TMED10, TMED2, TMED3, TMED4, TMED5, TMED7,
TMED7-TICAM2, TMED9, TMEFF1, TMEFF2, TMEM100, TMEM101, TMEM102, TMEM105, TMEM106B, TMEM107, TMEM108, TMEM114, TMEM116, TMEM117, TMEM120A, TMEM120B, TMEM121, TMEM121B, TMEM123, TMEM123-DT, TMEM125, TMEM126A, TMEM126B, TMEM127, TMEM129,
TMEM130, TMEM131, TMEM131L, TMEM132A, TMEM132B, TMEM132E, TMEM132E-DT, TMEM134, TMEM135, TMEM138, TMEM139, TMEM141, TMEM143, TMEM144, TMEM145, TMEM147, TMEM147-AS1, TMEM14B, TMEM14B-DT, TMEM14C, TMEM150A, TMEM150B, TMEM150C, TMEM154, TMEM158,
TMEM160, TMEM161B, TMEM161B-DT, TMEM163, TMEM164, TMEM167A, TMEM167B, TMEM167B-DT, TMEM169, TMEM170A, TMEM170B, TMEM171, TMEM175, TMEM177, TMEM178A, TMEM178B, TMEM179, TMEM179B, TMEM18, TMEM18-DT, TMEM181, TMEM182, TMEM183A, TMEM184A, TMEM184B,
TMEM184C, TMEM185A, TMEM185B, TMEM186, TMEM187, TMEM190, TMEM191A, TMEM191B, TMEM192, TMEM198, TMEM198B, TMEM200A, TMEM200B, TMEM200C, TMEM201, TMEM203, TMEM204, TMEM205, TMEM208, TMEM209, TMEM210, TMEM214, TMEM216, TMEM217, TMEM218,
TMEM219, TMEM220, TMEM220-AS1, TMEM221, TMEM222, TMEM223, TMEM225B, TMEM229A, TMEM229B, TMEM230, TMEM231, TMEM232, TMEM234, TMEM235, TMEM237, TMEM238, TMEM238L, TMEM242, TMEM243, TMEM245, TMEM248, TMEM25, TMEM250, TMEM252, TMEM253,
TMEM254, TMEM255A, TMEM255B, TMEM256, TMEM258, TMEM259, TMEM26, TMEM263, TMEM263-DT, TMEM265, TMEM266, TMEM267, TMEM269, TMEM272, TMEM277P, TMEM278, TMEM30A-DT, TMEM33, TMEM35B, TMEM37, TMEM38A, TMEM39A, TMEM39B, TMEM40, TMEM41A,
TMEM41B, TMEM43, TMEM44, TMEM45A, TMEM50A, TMEM50B, TMEM51, TMEM51-AS1, TMEM52, TMEM53, TMEM54, TMEM59, TMEM59L, TMEM60, TMEM62, TMEM63A, TMEM63B, TMEM64, TMEM65, TMEM67, TMEM68, TMEM69, TMEM70, TMEM74, TMEM74B,
TMEM79, TMEM80, TMEM82, TMEM86A, TMEM87A, TMEM87B, TMEM8B, TMEM9, TMEM91, TMEM92, TMEM92-AS1, TMEM94, TMEM95, TMEM97, TMEM9B, TMIE, TMIGD2, TMLHE, TMOD2, TMOD3, TMOD4, TMPO, TMPO-AS1, TMPOP2, TMPPE,
TMPRSS4, TMPRSS9, TMSB10, TMSB15B, TMSB4XP4, TMT1A, TMT1B, TMTC1, TMTC2, TMTC3, TMTC4, TMUB1, TMUB2, TMX1, TMX2, TMX2-CTNND1, TMX3, TMX4, TNC, TNF, TNFAIP1, TNFAIP2, TNFAIP3, TNFAIP8, TNFRSF10B,
TNFRSF10B-AS1, TNFRSF10D, TNFRSF11A, TNFRSF12A, TNFRSF13B, TNFRSF19, TNFRSF1A, TNFRSF1B, TNFRSF21, TNFRSF25, TNFRSF4, TNFSF12, TNFSF12-TNFSF13, TNFSF13, TNFSF14, TNFSF15, TNFSF8, TNIK, TNIP1, TNIP2, TNK1, TNK2, TNKS, TNKS2-DT, TNNC1,
TNNC2, TNNI1, TNNI3, TNNT1, TNNT2, TNNT3, TNPO1, TNPO2, TNPO3, TNRC18, TNRC6A, TNRC6B, TNRC6C, TNRC6C-AS1, TNS1, TNS1-AS1, TNS2, TNS2-AS1, TNS3, TNXB, TOB1, TOB1-AS1, TOB2, TOE1, TOGARAM1,
TOLLIP, TOM1, TOM1L1, TOM1L2, TOMM22, TOMM34, TOMM40, TOMM40L, TOMM6, TOMM7, TONSL, TOP1, TOP1MT, TOP2B, TOP3A, TOP3B, TOP6BL, TOPBP1, TOR1A, TOR1AIP1, TOR1B, TOR2A, TOR3A, TOX, TOX-DT,
TOX2, TOX3, TOX4, TP53, TP53BP1, TP53BP2, TP53I11, TP53I13, TP53I3, TP53INP1, TP53INP2, TP53TG1, TP53TG5, TP73, TPBG, TPBGL, TPCN1, TPCN2, TPD52, TPD52L1, TPD52L2, TPGS2, TPH2, TPI1, TPI1P2,
TPK1, TPM1, TPM2, TPM3, TPM3P9, TPM4, TPMT, TPP1, TPP2, TPPP, TPPP3, TPR, TPRA1, TPRG1, TPRG1-AS2, TPRG1L, TPRKB, TPRN, TPSD1, TPSP1, TPSP2, TPST1, TPST2, TPT1, TPX2,
TRA2A, TRA2B, TRABD, TRABD-AS1, TRABD2B, TRADD, TRAF1, TRAF2, TRAF3, TRAF3IP2, TRAF3IP2-AS1, TRAF4, TRAF5, TRAF6, TRAF7, TRAFD1, TRAIP, TRAJ21, TRAJ23, TRAJ29, TRAJ56, TRAJ57, TRAJ7, TRAK1, TRAK2,
TRAM1, TRAM2, TRAM2-AS1, TRAP1, TRAPPC1, TRAPPC10, TRAPPC11, TRAPPC12, TRAPPC13, TRAPPC14, TRAPPC2, TRAPPC2B, TRAPPC2L, TRAPPC3, TRAPPC4, TRAPPC5, TRAPPC6A, TRAPPC6B, TRAPPC8, TRAPPC9, TRAV12-2, TRAV3, TRAV41, TRBV21OR9-2, TRBV7-1,
TRCR1, TRDMT1, TREM2, TREML2, TRERF1, TREX1, TREX2, TRG-AS1, TRGV9, TRIAP1, TRIB1, TRIB3, TRIDDENT, TRIM11, TRIM11-AS1, TRIM13, TRIM14, TRIM15, TRIM16L, TRIM17, TRIM2, TRIM21, TRIM23, TRIM24, TRIM25,
TRIM26, TRIM27, TRIM28, TRIM29, TRIM3, TRIM31, TRIM32, TRIM33, TRIM35, TRIM36, TRIM37, TRIM38, TRIM39, TRIM41, TRIM44, TRIM45, TRIM46, TRIM47, TRIM52, TRIM54, TRIM56, TRIM58, TRIM59, TRIM59-IFT80, TRIM6,
TRIM6-TRIM34, TRIM62, TRIM65, TRIM66, TRIM67, TRIM67-AS1, TRIM68, TRIM69, TRIM7, TRIM8, TRIM9, TRIO, TRIOBP, TRIP10, TRIP11, TRIP12, TRIP13, TRIP4, TRIP6, TRIQK, TRIR, TRIT1, TRMT1, TRMT10A, TRMT10B,
TRMT11, TRMT112, TRMT13, TRMT1L, TRMT2A, TRMT2B, TRMT44, TRMT5, TRMT6, TRMT61A, TRMT61B, TRMT9B, TRMU, TRNAU1AP, TRNP1, TRNT1, TRO, TROAP, TRPA1, TRPC1, TRPC3, TRPC4, TRPM2, TRPM3, TRPM4,
TRPM6, TRPS1, TRPT1, TRPV1, TRPV2, TRPV3, TRPV4, TRRAP, TRUB2, TSACC, TSC1, TSC2, TSC22D1, TSC22D1-AS1, TSC22D2, TSC22D3, TSC22D4, TSEN2, TSEN34, TSEN54, TSG101, TSGA10, TSHR, TSHZ1, TSHZ2,
TSHZ3, TSKU, TSKU-AS1, TSLIG1, TSLIG2, TSLIG3C, TSLP, TSN, TSNARE1, TSNAX, TSNAX-DISC1, TSNAX-DT, TSNAXIP1, TSPAN10, TSPAN11, TSPAN12, TSPAN13, TSPAN14, TSPAN15, TSPAN17, TSPAN18, TSPAN3, TSPAN31, TSPAN32, TSPAN33,
TSPAN4, TSPAN5, TSPAN7, TSPAN9, TSPOAP1, TSPOAP1-AS1, TSPY26P, TSPYL1, TSPYL2, TSR1, TSR3, TSSC2, TSSC4, TSSK3, TSSK6, TSTD1, TSTD2, TSTD3, TTBK1, TTBK2, TTC12, TTC12-DT, TTC13, TTC14, TTC14-DT,
TTC16, TTC19, TTC21A, TTC21B, TTC23, TTC23L, TTC24, TTC28, TTC28-AS1, TTC29, TTC3, TTC31, TTC32, TTC33, TTC34, TTC36-AS1, TTC38, TTC39A, TTC39B, TTC39C, TTC39C-AS1, TTC4, TTC41P, TTC5, TTC6,
TTC7A, TTC7B-AS2, TTC8, TTC9, TTC9-DT, TTC9C, TTF2, TTI1, TTI2, TTK, TTL, TTLL1, TTLL1-AS1, TTLL11, TTLL12, TTLL13, TTLL2, TTLL3, TTLL4, TTLL5, TTLL6, TTLL7, TTLL8, TTLL9, TTPA,
TTPAL, TTYH1, TTYH2, TTYH3, TUB, TUBA1A, TUBA1B, TUBA1C, TUBA3FP, TUBA4A, TUBA4B, TUBA8, TUBB, TUBB2A, TUBB2B, TUBB3, TUBB4A, TUBB4B, TUBB6, TUBD1, TUBG1, TUBG2, TUBGCP2, TUBGCP3, TUBGCP4,
TUBGCP6, TUFM, TUFT1, TUG1, TULP1, TULP3, TULP4, TUNAR, TUSC1, TUSC2, TUSC3, TUT1, TUT7, TVP23A, TVP23B, TVP23C, TVP23C-CDRT4, TWF1, TWF2, TWF2-DT, TWIST1, TWIST2, TWNK, TWSG1, TWSG1-DT,
TXLNA, TXLNB, TXLNG, TXN, TXN2, TXNDC11, TXNDC12, TXNDC12-AS1, TXNDC15, TXNDC16, TXNDC17, TXNDC5, TXNL1, TXNL4A, TXNL4B, TXNRD1, TXNRD2, TXNRD3, TYK2, TYMS, TYRO3, TYSND1, TYW1B, TYW3, TZMP1,
U2AF1L4, U2AF2, U2SURP, U2SURP-AS1, U47924.2, U7, U73169.1, UACA, UAP1, UAP1L1, UBA1, UBA2, UBA3, UBA5, UBA52, UBA6-DT, UBA7, UBAC1, UBAC2, UBAC2-AS1, UBALD1, UBALD2, UBAP1, UBAP2, UBAP2L,
UBASH3B, UBB, UBC, UBE2A, UBE2B, UBE2C, UBE2D1, UBE2D2, UBE2D3, UBE2E1, UBE2E2, UBE2E2-DT, UBE2E3, UBE2F, UBE2F-SCLY, UBE2G1, UBE2G2, UBE2H, UBE2I, UBE2J1, UBE2J2, UBE2K, UBE2L3, UBE2L5, UBE2L6,
UBE2M, UBE2O, UBE2Q1, UBE2Q2, UBE2Q2P1, UBE2Q2P13, UBE2R2, UBE2S, UBE2T, UBE2V1P4, UBE2V2, UBE2W, UBE2Z, UBE3A, UBE3B, UBE3C, UBE3D, UBE4A, UBE4B, UBFD1, UBIAD1, UBL3, UBL4A, UBL7, UBL7-DT,
UBN1, UBN2, UBOX5, UBP1, UBQLN1, UBQLN1-AS1, UBQLN2, UBQLN4, UBR3, UBR4, UBR5, UBR7, UBTD1, UBTD2, UBTF, UBXN1, UBXN11, UBXN2A, UBXN2B, UBXN4, UBXN6, UBXN8, UCHL1, UCHL1-DT, UCHL3,
UCHL5, UCK1, UCKL1, UCKL1-AS1, UCN2, UCP2, UFD1, UFD1-AS1, UFL1, UFM1, UFSP1, UGCG, UGDH, UGDH-AS1, UGGT1, UGGT2, UGP2, UGT3A2, UGT8, UHRF1, UHRF2, UIMC1, ULBP1, ULBP3, ULK1,
ULK3, ULK4, UMPS, UNC119B, UNC13A, UNC13B, UNC13D, UNC45A, UNC50, UNC5A, UNC5B-AS1, UNC5C, UNC5CL, UNC79, UNC80, UNC93B1, UNCX, UNG, UNK, UNKL, UNKL-AS1, UPB1, UPF1, UPF2, UPF3A,
UPK1A, UPK2, UPP1, UPP2, UPRT, UQCC1, UQCC4, UQCC5, UQCC6, UQCR10, UQCR11, UQCRB, UQCRC1, UQCRC2, UQCRFS1-DT, UQCRH, UQCRQ, URAHP, URB1, URB2, URGCP, URGCP-MRPS24, URI1, UROD, UROS,
USB1, USE1, USF2, USF3, USH1C, USH1G, USO1, USP1, USP11, USP12, USP13, USP15, USP18, USP19, USP2, USP2-AS1, USP20, USP21, USP22, USP24, USP25, USP27X, USP27X-DT, USP28, USP3,
USP3-AS1, USP30, USP31, USP32, USP33, USP34, USP34-DT, USP35, USP36, USP37, USP38, USP38-DT, USP39, USP4, USP40, USP42, USP43, USP44, USP45, USP46, USP46-DT, USP48, USP49, USP5, USP51,
USP53, USP54, USP6NL, USP6NL-AS1, USP7, USP8, USP9X, USPL1, UST, UTP11, UTP14A, UTP15, UTP18, UTP23, UTP25, UTP3, UTP4, UTP6, UTRN, UTS2B, UVRAG, UVSSA, UXS1, UXT, UXT-AS1,
VAC14, VAMP2, VAMP3, VAMP4, VAMP7, VAMP8, VANGL1, VANGL2, VAPA, VARS1, VARS2, VASH1, VASH2, VASN, VASP, VAT1, VAT1L, VAV1, VAV2, VAV3, VAX2, VCAN, VCF1, VCF2, VCL,
VCP, VCPIP1, VCPKMT, VDAC1, VDAC1P13, VDAC2, VDAC3, VDR, VEGFA, VEGFB, VEPH1, VESTAR, VEZF1, VEZT, VGF, VGLL2, VGLL3, VGLL4, VHL, VHRT, VILL, VIM, VIM-AS1, VIPAS39, VIPR1,
VIPR2, VIRMA, VIRMA-DT, VKORC1, VKORC1L1, VLDLR, VLDLR-AS1, VMA21, VMA22, VMAC, VMP1, VOPP1, VPS11, VPS13A, VPS13B, VPS13B-DT, VPS13C, VPS13D, VPS16, VPS18, VPS26A, VPS26B, VPS26C, VPS28, VPS29,
VPS33A, VPS33B, VPS33B-DT, VPS35, VPS35L, VPS37A, VPS37B, VPS37C, VPS37D, VPS41, VPS45, VPS4A, VPS4B, VPS51, VPS52, VPS53, VPS54, VPS72, VPS8, VPS9D1, VPS9D1-AS1, VRK1, VRK2, VRK3, VSIG1,
VSIG10, VSIG10L, VSIG8, VSIR, VSNL1, VSTM2A, VSTM2B, VSTM2B-DT, VSTM2L, VSX1, VTA1, VTI1B, VTN, VTRNA1-1, VTRNA1-2, VTRNA1-3, VWA1, VWA3B, VWA5B2, VWA7, VWA8, VWA8-AS1, VWDE, VWF, VXN,
WAC, WAPL-DT, WARS1, WARS2-AS1, WAS, WASF1, WASF2, WASF3, WASH3P, WASHC2A, WASHC2C, WASHC2FP, WASHC3, WASHC4, WASHC5, WASL-DT, WBP1, WBP11, WBP2, WBP4, WDCP, WDFY1, WDFY2, WDFY3, WDFY3-AS2,
WDFY4, WDHD1, WDPCP, WDR1, WDR11, WDR11-DT, WDR12, WDR13, WDR17, WDR18, WDR19, WDR20, WDR24, WDR25, WDR26, WDR27, WDR3, WDR31, WDR35, WDR35-DT, WDR36, WDR37, WDR4, WDR41, WDR43,
WDR44, WDR45, WDR46, WDR47, WDR48, WDR5, WDR53, WDR54, WDR55, WDR59, WDR6, WDR62, WDR7, WDR70, WDR73, WDR74, WDR75, WDR76, WDR77, WDR81, WDR82, WDR83, WDR83OS, WDR86, WDR86-AS1,
WDR87, WDR90, WDR91, WDR93, WDR97, WDSUB1, WDTC1, WEE1, WEE2-AS1, WFDC1, WFDC10A, WFDC2, WFDC21P, WFDC3, WFDC8, WFIKKN1, WFS1, WHR1, WHRN, WHSC1L2P, WIF1, WIPF1, WIPF1-AS1, WIPF2, WIPF3,
WIPI1, WIPI2, WIZ, WLS, WNK1, WNK2, WNK3, WNK4, WNT1, WNT10A, WNT10B, WNT11, WNT16, WNT2, WNT2B, WNT3, WNT3A, WNT4, WNT5A, WNT5A-AS1, WNT5B, WNT6, WNT7A, WNT7B, WNT9A,
WNT9B, WRAP53, WRAP73, WRN, WRNIP1, WSB1, WSB2, WSCD1, WSCD2, WT1-AS, WTAP, WTAPP1, WTIP, WWC1, WWC2, WWC2-AS2, WWOX, WWOX-AS2, WWP1, WWP2, WWTR1, WWTR1-AS1, XAF1, XCR1, XG,
XIAP, XIRP1, XIST, XK, XKR4, XKR5, XKR6, XKR9, XKRX, XNDC1N, XPA, XPNPEP1, XPNPEP2, XPNPEP3, XPO1, XPO4, XPO5, XPO6, XPO7, XPOT, XPOTP1, XPR1, XRCC1, XRCC2, XRCC3,
XRCC4, XRCC6, XRN2, XRRA1, XTBD1, XXYLT1, XXYLT1-AS1, XYLB, XYLT1, XYLT2, YAE1, YAE1-DT, YAF2, YAP1, YAP1-DT, YARS1, YARS2, YBEY, YBX1, YBX2, YBX3, YDJC, YEATS2, YIF1A, YIF1B,
YIPF1, YIPF2, YIPF3, YIPF4, YIPF5, YIPF6, YIPF7, YJU2, YJU2B, YKT6, YME1L1, YOD1, YPEL1, YPEL2, YPEL3, YPEL4, YPEL5, YRDC, YTHDC1, YTHDC2, YTHDF1, YTHDF2, YTHDF3, YWHAB, YWHAE,
YWHAG, YWHAH, YWHAH-AS1, YWHAQ, YWHAZ, YY1, YY1AP1, Y_RNA, Z93241.1, Z93930.3, Z94721.1, Z95114.4, Z98742.1, Z98752.4, Z99572.1, Z99774.1, ZAR1L, ZBED1, ZBED11, ZBED2, ZBED3, ZBED3-AS1, ZBED4, ZBED6, ZBED8,
ZBED8L, ZBP1, ZBTB1, ZBTB10, ZBTB11-AS1, ZBTB12, ZBTB14, ZBTB16, ZBTB17, ZBTB18, ZBTB20, ZBTB22, ZBTB25, ZBTB26, ZBTB3, ZBTB33, ZBTB34, ZBTB35, ZBTB37, ZBTB38, ZBTB4, ZBTB40, ZBTB41, ZBTB42, ZBTB43,
ZBTB44, ZBTB44-DT, ZBTB45, ZBTB48, ZBTB49, ZBTB7A, ZBTB7B, ZBTB7C, ZBTB8A, ZBTB8B, ZBTB9, ZC2HC1A, ZC2HC1C, ZC3H10, ZC3H12A, ZC3H12D, ZC3H14, ZC3H15, ZC3H18, ZC3H3, ZC3H4, ZC3H6, ZC3H7A, ZC3H7B, ZC3HAV1,
ZC3HC1, ZC4H2, ZCCHC10, ZCCHC12, ZCCHC14, ZCCHC17, ZCCHC18, ZCCHC2, ZCCHC24, ZCCHC4, ZCCHC7, ZCCHC8, ZCCHC9, ZCRB1, ZCWPW1, ZCWPW2, ZDHHC1, ZDHHC11, ZDHHC12, ZDHHC13, ZDHHC14, ZDHHC16, ZDHHC17, ZDHHC18, ZDHHC19,
ZDHHC2, ZDHHC20, ZDHHC21, ZDHHC22, ZDHHC23, ZDHHC24, ZDHHC3, ZDHHC4, ZDHHC5, ZDHHC6, ZDHHC8, ZDHHC8BP, ZDHHC9, ZEB1, ZEB1-AS1, ZEB2, ZEB2-AS1, ZER1, ZFAND1, ZFAND2A, ZFAND2A-DT, ZFAND2B, ZFAND3, ZFAND3-DT, ZFAND4,
ZFAND5, ZFAND6, ZFAS1, ZFAT, ZFC3H1, ZFHX2, ZFHX3-AS1, ZFHX4, ZFHX4-AS1, ZFP1, ZFP14, ZFP28, ZFP28-DT, ZFP30, ZFP36, ZFP36L1, ZFP36L2, ZFP37, ZFP41, ZFP62, ZFP64, ZFP69, ZFP69B, ZFP90, ZFPL1,
ZFPM1, ZFPM1-AS1, ZFPM2, ZFR, ZFTA, ZFTRAF1, ZFX, ZFYVE1, ZFYVE16, ZFYVE19, ZFYVE21, ZFYVE26, ZFYVE27, ZFYVE28, ZFYVE9, ZG16B, ZGLP1, ZGPAT, ZGRF1, ZHX1, ZHX1-C8orf76, ZHX2, ZHX3, ZIC2, ZIC5,
ZKSCAN2, ZKSCAN2-DT, ZKSCAN3, ZKSCAN4, ZKSCAN5, ZKSCAN8, ZMAT1, ZMAT2, ZMAT3, ZMAT5, ZMIZ1, ZMIZ1-AS1, ZMIZ2, ZMPSTE24, ZMYM1, ZMYM2, ZMYM3, ZMYM4, ZMYM5, ZMYM6, ZMYND10, ZMYND11, ZMYND12, ZMYND15, ZMYND19,
ZNF10, ZNF101, ZNF106, ZNF114, ZNF121, ZNF133, ZNF136, ZNF140, ZNF142, ZNF143, ZNF143-AS1, ZNF146, ZNF148, ZNF155, ZNF16, ZNF160, ZNF165, ZNF169, ZNF17, ZNF174, ZNF175, ZNF18, ZNF180, ZNF181, ZNF182,
ZNF184, ZNF189, ZNF195, ZNF200, ZNF202, ZNF205, ZNF207, ZNF211, ZNF213, ZNF213-AS1, ZNF214, ZNF215, ZNF217, ZNF219, ZNF22-AS1, ZNF221, ZNF222, ZNF223, ZNF224, ZNF225, ZNF225-AS1, ZNF226, ZNF227, ZNF229, ZNF230,
ZNF230-DT, ZNF232, ZNF232-AS1, ZNF233, ZNF234, ZNF235, ZNF239, ZNF24, ZNF248, ZNF25, ZNF25-DT, ZNF250, ZNF251, ZNF252P, ZNF252P-AS1, ZNF256, ZNF26, ZNF260, ZNF263, ZNF264, ZNF267, ZNF268, ZNF271P, ZNF274, ZNF276,
ZNF277, ZNF28, ZNF280A, ZNF280B, ZNF280C, ZNF280D, ZNF281, ZNF282, ZNF283, ZNF284, ZNF286A, ZNF286B, ZNF287, ZNF292, ZNF3, ZNF30, ZNF302, ZNF304, ZNF316, ZNF318, ZNF319, ZNF320, ZNF321P, ZNF322, ZNF324,
ZNF326, ZNF329, ZNF331, ZNF333, ZNF335, ZNF337, ZNF337-AS1, ZNF33A, ZNF33B, ZNF34, ZNF341, ZNF341-AS1, ZNF343, ZNF345, ZNF354A, ZNF354B, ZNF354C, ZNF362, ZNF365, ZNF367, ZNF37BP, ZNF382, ZNF383, ZNF384, ZNF385A,
ZNF385C, ZNF391, ZNF395, ZNF396, ZNF397, ZNF398, ZNF407, ZNF407-AS1, ZNF408, ZNF41, ZNF410, ZNF414, ZNF416, ZNF417, ZNF420, ZNF423, ZNF425, ZNF426, ZNF426-DT, ZNF428, ZNF43, ZNF432, ZNF433-AS1, ZNF436, ZNF436-AS1,
ZNF438, ZNF44, ZNF440, ZNF441, ZNF443, ZNF444, ZNF445, ZNF446, ZNF449, ZNF45, ZNF451, ZNF460, ZNF460-AS1, ZNF461, ZNF462, ZNF467, ZNF468, ZNF470, ZNF470-DT, ZNF473, ZNF473-AS1, ZNF473CR, ZNF48, ZNF480, ZNF484,
ZNF487, ZNF488, ZNF490, ZNF496, ZNF497, ZNF500, ZNF503, ZNF503-AS1, ZNF503-AS2, ZNF507, ZNF511, ZNF511-PRAP1, ZNF512B, ZNF513, ZNF514, ZNF516, ZNF516-AS1, ZNF516-DT, ZNF517, ZNF518A, ZNF518B, ZNF524, ZNF526, ZNF529, ZNF529-AS1,
ZNF532, ZNF536, ZNF540, ZNF542P, ZNF543, ZNF544, ZNF546, ZNF547, ZNF548, ZNF549, ZNF550, ZNF552, ZNF554, ZNF555, ZNF557, ZNF558, ZNF559, ZNF559-ZNF177, ZNF560, ZNF561, ZNF561-AS1, ZNF562, ZNF564, ZNF565, ZNF566,
ZNF566-AS1, ZNF567, ZNF569, ZNF56P, ZNF57, ZNF570, ZNF571, ZNF572, ZNF573, ZNF574, ZNF575, ZNF576, ZNF577, ZNF579, ZNF580, ZNF581, ZNF582, ZNF582-DT, ZNF583, ZNF584, ZNF585B, ZNF589, ZNF592, ZNF593, ZNF594-DT,
ZNF596, ZNF597, ZNF598, ZNF599, ZNF605, ZNF606, ZNF606-AS1, ZNF607, ZNF608, ZNF609, ZNF610, ZNF611, ZNF613, ZNF615, ZNF616, ZNF618, ZNF620, ZNF621, ZNF622, ZNF627, ZNF628, ZNF630, ZNF638, ZNF639, ZNF641,
ZNF644, ZNF646, ZNF649, ZNF649-AS1, ZNF652, ZNF652-AS1, ZNF653, ZNF654, ZNF655, ZNF66, ZNF664, ZNF667, ZNF667-AS1, ZNF668, ZNF669, ZNF671, ZNF674, ZNF674-AS1, ZNF678, ZNF683, ZNF684, ZNF687, ZNF687-AS1, ZNF688, ZNF689,
ZNF691, ZNF691-DT, ZNF696, ZNF699, ZNF7, ZNF70, ZNF700, ZNF701, ZNF703, ZNF704, ZNF706, ZNF709, ZNF71, ZNF710, ZNF710-AS1, ZNF711, ZNF717, ZNF721, ZNF736, ZNF74, ZNF740, ZNF746, ZNF747, ZNF747-DT, ZNF749,
ZNF750, ZNF75A, ZNF75D, ZNF76, ZNF761, ZNF764, ZNF765, ZNF767P, ZNF768, ZNF77, ZNF771, ZNF774, ZNF775, ZNF775-AS1, ZNF778, ZNF778-DT, ZNF780A, ZNF781, ZNF782, ZNF783, ZNF784, ZNF786, ZNF787, ZNF789, ZNF790,
ZNF790-AS1, ZNF792, ZNF793, ZNF793-AS1, ZNF799, ZNF8, ZNF8-DT, ZNF8-ERVK3-1, ZNF800, ZNF804A, ZNF804B, ZNF805, ZNF808, ZNF81, ZNF816, ZNF816-ZNF321P, ZNF821, ZNF823, ZNF827, ZNF829, ZNF83, ZNF830, ZNF833P, ZNF836, ZNF837,
ZNF839, ZNF84, ZNF84-DT, ZNF841, ZNF843, ZNF850-DT, ZNF852, ZNF860, ZNF862, ZNF865, ZNF875, ZNF888, ZNF891, ZNF892, ZNF91, ZNFX1, ZNHIT1, ZNHIT2, ZNHIT3, ZNHIT6, ZNRD2, ZNRF1, ZNRF2, ZNRF3, ZNRF3-AS1,
ZP1, ZP3, ZPLD2P, ZRANB2, ZRANB2-DT, ZRANB3, ZRSR2, ZSCAN10, ZSCAN12, ZSCAN16-AS1, ZSCAN18, ZSCAN2, ZSCAN20, ZSCAN21, ZSCAN22, ZSCAN25, ZSCAN26, ZSCAN30, ZSCAN31, ZSCAN32, ZSCAN5A, ZSCAN5A-AS1, ZSCAN9, ZSWIM1, ZSWIM2,
ZSWIM3, ZSWIM4, ZSWIM5, ZSWIM6, ZSWIM7, ZSWIM8, ZSWIM9, ZUP1, ZWINT, ZXDC, ZYG11A, ZYG11B, ZYX, ZZEF1

Factor: EGR2 (early growth response 2)
